GO term: asparaginase activity
Species: Schizosaccharomyces pombe
Database: Gene Ontology annotations
Description: Catalysis of the reaction: L-asparagine + H2O = L-aspartate + NH4+.
Identifier: GO:0004067
Parent terms: is a amidase activity
Aspect: molecular function
Evidence codes: IBA biological aspect of ancestor; IEA electronic annotation

Genes annotated directly: enables, IEA; IBA (4):
- SPOM_SPAC977.12 (L-asparaginase)
- SPOM_SPBPB8B6.05C (L-asparaginase)
- SPOM_SPBPB21E7.09 (L-asparaginase)
- SPOM_SPAC186.03 (L-asparaginase)
